Organism: Bos taurus
Source: Gene Ontology annotations
Aspect: biological process
Evidence codes: IEA electronic annotation

Genes annotated directly: involved in, IEA (41):
KCND2, CHRNA10, GRM1, KCNT1, CHRNA6, CHRNA9, GRID2, CHRNA5, HCN1, CHRM1, GABRG2, GABRA6, GABRA2, CHRND, CHRNB3, GLRB, CHRNG, CHRNE, GRIA2, CHRNA7, CHRNA2, GRIN3B, GABRA4, GABRG1, CHRNB1,
GRIK5, CHRNA1, GRIA3, RGS7BP, GRM5, CHRNB4, GABRA1, GRIN3A, NOS1, GABRA5, LOC112441549, CHRNA3, CHRNA4, GRIK4, GABRA3, CHRNB2

Further genes annotated to more specific terms (19):
GLRA1, ITGAE, GLRA4, P2RX3, SLC17A7, GRIN2B, P2RX4, NPFF, P2RX7, P2RX6, P2RX1, GLRA3, GRIN2D, P2RX2, INSYN1, GRIN2C, LRRK2, NPAS4, MPP2

GO term: regulation of postsynaptic membrane potential
Any process that modulates the potential difference across a post-synaptic membrane.
Identifier: GO:0060078
Synonyms: regulation of post-synaptic membrane potential
Parent terms: is a regulation of membrane potential
Child terms with annotated genes: excitatory postsynaptic potential (36); inhibitory postsynaptic potential (2)
